Organism: Gallus gallus
Source: Gene Ontology annotations
Aspect: molecular function
Evidence codes: IBA biological aspect of ancestor; IEA electronic annotation

Genes annotated directly (2):
- GPR37: enables, IBA; IEA
- GPR37L1: enables, IBA; IEA

Genes annotated directly: enables, IBA (17):
- ADCYAP1R1 (ADCYAP receptor type I)
- CRHR1 (corticotropin releasing hormone receptor 1)
- CRHR2 (corticotropin releasing hormone receptor 2)
- FSHR (follicle stimulating hormone receptor)
- GHRHR (growth hormone releasing hormone receptor)
- GIPR (gastric inhibitory polypeptide receptor)
- LGR6
- LHCGR (luteinizing hormone/choriogonadotropin receptor)
- LOC428277
- LOC771308 (growth hormone releasing hormone receptor)
- MCHR2 (melanin-concentrating hormone receptor 2)
- RXFP1
- RXFP2
- SCTR (secretin receptor)
- TSHR (thyroid stimulating hormone receptor)
- VIPR1
- VIPR2

Genes annotated directly: enables, IEA (8):
- GPRC6A
- S1PR2 (sphingosine-1-phosphate receptor 2)
- GPR171
- A0A8V0ZS15
- GRPR
- LOC772096 (glucagon receptor-like)
- BRS3 (bombesin receptor subtype 3)
- NMBR (neuromedin B receptor)

Further genes annotated to more specific terms (76):
AVPR2C, AVPR1B, OPRK1, HTR7, F2RL3, UTS2R, SSTR3, GPR139, NPBWR1, INPP5K, MC4R, GPR83L, OXTR, GALR2, EDNRB2, OPRL1, AGTR1, LOC101747873, RAMP3, EDNRA, AGTR2, OPRD1, NMUR2, GALR1L, PRLHR,
CCKAR, TACR2, CALCRL, LOC416197, SSTR2, LOC427799, MC1R, MC3R, NPY2R, CCKBR, GPR83, NPY5R, PRLHR2, CYSLTR2, SSTR1, LOC121106457, OPRM1, PROKR1, NPFFR2, CALCR, GALR1, TACR1, UTS2RL1, GALR3, GPR143,
SSTR4, NPY1R, AVPR1A, LOC100859173, EDNRB, NPY6R, NMUR1, NPY4R2, HCRTR2, F2RL1, MC2R, MC5R, NPSR1, NPFFR1, SSTR5, GCGR, GAL, NPBWR2, NPY7R, CYSLTR1, PRLHRL, NTSR1, TACR3, BDKRB1, P2RY8,
F2RL2

GO term: G protein-coupled peptide receptor activity
Combining with a peptide and transmitting the signal across the membrane by activating an associated G-protein; promotes the exchange of GDP for GTP on the alpha subunit of a heterotrimeric G-protein complex.
Identifier: GO:0008528
Synonyms: G protein coupled peptide receptor activity; G-protein coupled peptide receptor activity; peptide receptor activity, G protein coupled; peptide receptor activity, G-protein coupled
Parent terms: is a peptide receptor activity; is a G protein-coupled receptor activity
Child terms with annotated genes: angiotensin receptor activity (2); urotensin II receptor activity (4); nociceptin receptor activity (1); proteinase-activated receptor activity (5); bradykinin receptor activity (1); cholecystokinin receptor activity (2); endothelin receptor activity (3); glucagon receptor activity (3); melanocortin receptor activity (7); oxytocin receptor activity (1); vasopressin receptor activity (6); neuropeptide receptor activity (50); gastrin receptor activity (1); orexin receptor activity (1); G protein-coupled enkephalin receptor activity (1); dynorphin receptor activity (1); calcitonin family receptor activity (3)
